# Epithelium

Organism: Homo sapiens
Source: Enrichr library Jensen TISSUES
Set type: genes or proteins expressed in a tissue or cell type
Resource: http://tissues.jensenlab.org/

Genes (25):
AKT2, DSG4, P3H1, IL36G, CAVIN3, SCARF2, SLC44A2, ZNF638, ALKBH4, OGFOD3, DDB2, EPHA2, MYO7A, SFN, ZNF672, PFN2, NACA2, SCNN1B, ZNF768, CDC5L, SPINK5, PTEN, ARHGEF5, CXCL5, KAT7
